# negative regulation of ATP-dependent activity

Organism: Mus musculus
Source: Gene Ontology annotations
Aspect: biological process
Evidence codes: IDA direct assay; IMP mutant phenotype; ISO sequence orthology; ISS sequence or structural similarity; NAS non-traceable author statement

Any process that stops or reduces the rate of an ATP-dependent activity.

Genes annotated directly (5):
- Pxk (PX domain containing serine/threonine kinase): involved in, IDA PMID:16135750
- Tnnc1 (troponin C, cardiac/slow skeletal): involved in, NAS PMID:31954841
- Tnni3 (troponin I, cardiac 3): involved in, NAS PMID:31954841; ISO
- Tnnt2 (troponin T2, cardiac): involved in, NAS PMID:31954841; ISS; ISO
- Tsc1 (TSC complex subunit 1): involved in, IMP PMID:29127155; ISO

Genes annotated directly: involved in, ISO (5):
- Ltf (lactotransferrin)
- Cnn3 (calponin 3, acidic)
- Ublcp1 (ubiquitin-like domain containing CTD phosphatase 1)
- Vcpkmt (valosin containing protein lysine (K) methyltransferase)
- Oxa1l (oxidase assembly 1-like)

Complexes and other annotated entities (1):
- Cardiac troponin complex: involved in, NAS PMID:31954841

Further genes annotated to more specific terms (9):
Fxyd2, Pln, Arln, Zfas1, Mrln, Tlr9, Sln, Rgn, Erln

Identifier: GO:0032780
Synonyms: down regulation of ATPase activity; down-regulation of ATPase activity; downregulation of ATPase activity; negative regulation of adenosinetriphosphatase activity; negative regulation of ATPase activity
Parent terms: is a regulation of ATP-dependent activity; is a negative regulation of molecular function
Child terms with annotated genes: negative regulation of ATPase-coupled calcium transmembrane transporter activity (7); negative regulation of P-type sodium:potassium-exchanging transporter activity (1); negative regulation of calcium-dependent ATPase activity (2)
